# CEPHALOGLYCIN

Organism: Homo sapiens
Source: Probes & Drugs

Targets (8):
- DACA: inhibitor; drug target
- DACB: inhibitor; drug target
- DACC: inhibitor; drug target
- FTSI: inhibitor; drug target
- MRCA: inhibitor; drug target
- MRCB: inhibitor; drug target
- MRDA: inhibitor; drug target
- PTGS1 (prostaglandin-endoperoxide synthase 1): biochemical pActivity 4.9
